Organism: Homo sapiens
Source: DIANA-TarBase v9

Targets supported by CLASH (1):
EIF1AX

Targets supported by Chimeric fragments (7):
- APPL1 (adaptor protein, phosphotyrosine interacting with PH domain and leucine zipper 1)
- BIRC5 (baculoviral IAP repeat containing 5)
- DEPDC1B (DEP domain containing 1B)
- FBXO28 (F-box protein 28)
- MAL2 (mal, T cell differentiation protein 2)
- TMEM250 (transmembrane protein 250)
- ZNF134 (zinc finger protein 134)

Targets supported by Chimeric fragments, qCLASH (1):
- MT-ATP6 (mitochondrially encoded ATP synthase 6)

Targets supported by HITS-CLIP (421):
AAK1, ABAT, ABCF1, ABI1, ABR, ACIN1, ACTN1, ADNP2, AFAP1L2, AKAP10, ALDH1L1, AMBRA1, AMER2, ANKHD1, ANKHD1-EIF4EBP3, AP1G2, AP2B1, APAF1, APBB1, APEH, AQP4, ARFGEF2, ARHGAP15, ARHGAP19-SLIT1, ARHGAP33,
ARID4B, ARPC5, ARPIN, ARPIN-AP3S2, ASCC3, ASXL3, ATAD5, ATF2, ATG2B, ATP1A1, ATP1A2, ATP6V0A1, ATXN7, BARD1, BBS2, BBS4, BCL11B, BCL2L2-PABPN1, BCR, BLMH, BMP2K, BRD10, BSN, BTBD3, C11orf87,
C6orf89, CAB39, CABIN1, CACNA1D, CACNA2D1, CAMLG, CAPRIN1, CCDC28A, CDC23, CDH11, CDK12, CDV3, CENPI, CEP120, CEP135, CHD6, CMAS, CMIP, CMTM4, CNDP2, CNKSR2, CNOT1, CNTN2, CNTN3, CNTNAP4,
COG5, COL6A3, COMMD7, COPB2, COPE, COPG1, COPS3, CP, CREB1, CRIM1, CSRNP3, CTCF, CYRIB, DCLK1, DDR1, DENND3, DENND4B, DENND5A, DIAPH1, DIP2C, DLGAP1, DMXL2, DNAJC3, DNAJC6, DNM1,
DOCK7, DPP8, DUSP6, DYRK2, E2F3, E2F7, EDEM3, EEF2K, EFR3B, EHBP1, EHD2, EIF1, ELP2, ENPP5, ENSG00000254553, ENSG00000258461, ENSG00000262526, ENSG00000282034, ENSG00000285238, ENSG00000285245, ENSG00000285854, ENSG00000287694, ENSG00000289720, ENSG00000290315, ENSG00000291314,
ERCC3, ERMARD, EXOC4, EXT2, F13A1, FAM241B, FAM91A1, FANCD2, FBXO3, FBXO32, FMN1, FNBP1L, FOXM1, FRMD6, FUCA2, FUS, FYRD1, GAB2, GABARAP, GABRA2, GABRA4, GARS1, GATAD1, GATAD2B, GBE1,
GBF1, GCC2, GCH1, GEMIN8, GLRX3, GLUD1, GNAQ, GOLGB1, GPRASP2, GRIA1, GSK3B, HCLS1, HDAC3, HEBP2, HECTD4, HEG1, HGS, HMGXB3, HNRNPUL1, HOMEZ, HPS5, HSDL1, HSP90B1, HSPA9, HYCC2,
IGF1R, IGFBP5, IL1RAP, INSR, INTS6L, IRF2BPL, ISY1, ISY1-RAB43, ITGAV, JADE1, JAG1, JUND, KBTBD6, KCMF1, KCNJ6, KCNMA1, KDM2B, KDM5A, KIAA1549L, KIF1B, KIFAP3, KLHL12, KLHL24, KMT2B, KMT5B,
KRT18, LAMB1, LAMTOR3, LCOR, LIMD2, LPGAT1, LRIG3, LRP4, LRRTM3, LSM12, LURAP1L, M6PR, MAG, MAGEE1, MAML2, MAOA, MAP2K1, MAP7D1, MARCHF6, MARCHF7, MCM3, MDN1, MEGF9, MFSD6, MGA,
MMP24, MRPS31, MRTFA, MRTFB, MSH6, MTF2, MTRF1, MTURN, NACAD, NAV2, NBAS, NCAM1, NCKAP1, NECAB3, NFATC3, NIF3L1, NOCT, NR2C1, NRP1, NUP155, OGT, PABPN1, PANK2, PBX1, PCDH11Y,
PCDHGB5, PCLO, PCM1, PCP4L1, PDE1B, PDE4DIP, PDGFRB, PHC3, PHTF1, PIP4K2C, PLAAT3, PLOD2, PNPLA6, POGLUT3, POLG, POLR1E, POLR1F, PPIP5K2, PPP1CB, PPP2R5E, PPP6R3, PRKAB2, PRPF18, PRPF3, PRPF38A,
PRRC2C, PRUNE2, PTPA, PTPN4, PTPRG, PTPRN2, PYGL, QSOX1, RAB39B, RABGAP1L, RAD23B, RAF1, RALA, RALGDS, RANBP2, RANBP3, RAPH1, RASEF, RASGRF2, RBMXL1, RBPMS, RC3H1, RETREG3, RFX7, RGL1,
RHOT1, RMI1, RNASEH2A, RNF2, RNF213, RORA, RPAP3, RPL23A, SAFB2, SAMTOR, SART3, SATB1, SBF2, SCAF11, SCYL3, SEC16A, SEC62, SELENOK, SEMA3F, SERINC2, SETD2, SEZ6, SIN3B, SIPA1L1, SKIC2,
SLC16A1, SLC22A5, SLC25A13, SLC25A36, SLC36A1, SLCO5A1, SLF2, SLIT2, SMARCA5, SMS, SMU1, SMURF2, SNPH, SNRPD2, SNTA1, SNX16, SNX30, SOBP, SORBS1, SP1, SPAG5, SPAG9, SPG7, SPOPL, SPRY3,
SPTBN2, SRSF5, STC1, STK24, SYT13, TAB3, TAF13, TBL1XR1, TCEAL9, TDP2, TENM2, TENM3, TGFBR3, THBS1, THSD8, TIAL1, TLK1, TLK2, TMED7-TICAM2, TMEM176B, TMEM179, TMEM237, TNC, TNIK, TOP2A,
TOP2B, TOPORS, TPR, TRIM71, TRIP11, TUG1, TULP4, TVP23B, UACA, UBAP2, UBE4B, UBQLN1, UBR5, UNC13B, UNC5C, UNK, USP34, USP5, USP54, UTP6, VIRMA, VPS13A, VPS13C, WDR3, WDR43,
WDR45, WDR89, WIPF2, WNK1, XIAP, XPO1, XRN2, ZBTB34, ZBTB8A, ZC3H7A, ZCCHC12, ZFHX4, ZFTA, ZNF12, ZNF281, ZNF326, ZNF337, ZNF462, ZNF608, ZNF609, ZZEF1

Targets supported by HITS-CLIP, PAR-CLIP (89):
ACTR3, ADGRL1, AKT1S1, AMD1, ANKRD40, AP3D1, ARHGAP19, ARHGAP35, ATAD2, CAD, CALU, CAND1, CANX, CCT4, CD9, CDK5RAP2, CHD2, CHD4, CNBP, CORO1C, DICER1, DNMBP, DST, EEF1A2, EIF4G1,
EIF4G2, FAT1, FBXO38, FLNB, FN1, GATAD2A, GRSF1, HIF1AN, HIPK2, IQSEC1, IRS2, ISOC1, ITCH, KMT2A, KMT2D, KNL1, LMNA, LMTK2, MADD, MARF1, MAST2, MED13L, MID1, MLXIP, MTDH,
MTMR3, NFAT5, NOTCH2, NSD1, NUP160, NUP214, PLXNA1, POLR2B, PRKDC, PSMD8, QRICH1, RAD21, RCOR1, RPA1, RTF1, RTL10, RUSC1, SEC13, SEC24C, SLC2A1, SLC7A1, SMARCD1, SMC3, SPRED2, SPTAN1,
SPTBN1, SPTY2D1, SRCAP, TANC2, TECPR1, TFRC, THRAP3, TMED7, TMEM87A, TNPO2, TNRC6B, TTN, ZFC3H1, ZNF318

Targets supported by HITS-CLIP, PAR-CLIP, qCLASH (1):
CLTC

Targets supported by HITS-CLIP, qCLASH (3):
- MAP1B (microtubule associated protein 1B)
- SEL1L (SEL1L adaptor subunit of SYVN1 ubiquitin ligase)
- DYNC1H1 (dynein cytoplasmic 1 heavy chain 1)

Targets supported by Luciferase Reporter Assay (1):
CDKN1A

Targets supported by PAR-CLIP (838):
AAMP, AATF, ABHD2, ABT1, ACADVL, ACBD3, ACP1, ACP2, ACSL5, ACTB, ACTG1, ACTG2, ACTR5, ACVR2B, ADGRA3, ADH5, ADI1, ADIPOR2, ADNP, ADRM1, AGAP2, AGO1, AHCY, AHNAK, AHSA1,
AIMP1, AKAP12, AKAP17A, AKAP8L, AKAP9, AKT1, ALDH3B1, ALG11, ALG2, ALKBH5, ANGEL2, ANKFY1, ANKH, ANKRD11, ANO1, ANP32A, ANXA7, AP1M1, APEX2, APH1A, ARCN1, ARF6, ARFGAP1, ARHGAP5, ARHGEF10L,
ARHGEF39, ARID1A, ARID1B, ARK2N, ARL13B, ARL8A, ARPC1A, ARPC4, ASH1L, ASXL1, ASXL2, ATF1, ATF4, ATF6, ATF7IP, ATMIN, ATP13A3, ATP1B1, ATP2C1, ATP5F1A, ATP6V1A, ATP6V1B2, ATP6V1G1, ATP9A, ATPAF1,
ATXN1L, ATXN7L3, AURKA, AXIN1, B4GALT1, BACC1, BAMBI, BAZ1A, BAZ1B, BCL2L1, BCL9, BCL9L, BFAR, BHLHE40, BICD2, BIRC6, BLTP2, BRD2, BRK1, BSG, BTBD7, BUD13, C1orf50, C1QBP, C9orf78,
CALR, CAMK2D, CANT1, CAPNS1, CARS1, CASP1, CBFB, CBLL1, CCAR1, CCAR2, CCDC157, CCDC77, CCNB1, CCND2, CCNI, CCNT1, CCT3, CD2BP2, CD44, CDC34, CDC37, CDC42EP3, CDC42SE1, CDK1, CDK2,
CDK5RAP1, CELSR3, CENPO, CEP170B, CEP295, CEP350, CEP44, CERS2, CFL1, CHCHD3, CHD9, CHML, CHTF8, CIC, CLASRP, CLCC1, CLIC6, CLINT1, CLMN, CLN6, CLSPN, CLSTN1, CLTB, CNPY2, COA5,
COG1, COG8, COL4A2, COL4A5, COL6A2, COPA, COPS2, COPS6, COX11, CPSF6, CREBZF, CSDE1, CSF3, CSNK1G1, CSNK1G2, CTDNEP1, CTNNAL1, CUL1, CUX1, CWC22, CWC25, CYP51A1, CYSLTR1, DAG1, DAXX,
DCAF12, DCAF15, DCAF8, DDIT4, DDX1, DDX23, DDX39A, DDX42, DENND2B, DESI2, DHX15, DHX30, DHX8, DHX9, DLG5, DMAP1, DNAJB11, DNAJC14, DNAJC5, DNM2, DNPEP, DORIP1, DPF2, DSP, DUSP5,
DUSP7, DUSP8, DVL1, DYNLRB1, DYNLT1, DYRK1A, EBNA1BP2, EDC4, EEF2, EFHD2, EHMT1, EHMT2, EIF2S3, EIF3B, EIF3D, EIF3J, EIF3L, EIF4A1, EIF4B, EIF4EBP2, EIF5A, ELOVL1, EMC7, EMP3, ENAH,
ENSG00000241489, ENSG00000260836, EP300, EP400, EPC1, EPHA2, EPOP, EPS8L2, ERAP1, ERBB3, ERGIC3, ERH, ERP29, ESCO1, ESRP1, ETNK1, ETV3, EXOSC3, EZR, FAM120A, FAM168B, FAM171A1, FAM20C, FAM234A, FAM32A,
FAM89B, FBXL3, FBXO45, FH, FLNA, FLNC, FOS, FOSL1, FOSL2, FOXN3, FOXP2, FUBP3, G3BP2, GABPA, GABRD, GABRQ, GAPVD1, GARIN2, GCC1, GCN1, GDI1, GDI2, GID8, GLCCI1, GLO1,
GLS, GLYR1, GMFB, GNAS, GNB1, GOLM2, GOT1, GOT2, GRK2, GTF2E2, GTF2F1, GTPBP6, H3-3B, HACD2, HBP1, HDAC1, HDLBP, HECTD1, HERC2, HIF1A, HIPK1, HM13, HMOX2, HNRNPDL, HNRNPM,
HNRNPU, HSD17B10, HSP90AA1, HSP90AB1, HSPA8, HSPD1, HUWE1, IFI30, IL6R, IMP4, INO80D, INPP5F, INTS1, IP6K2, IPO4, IPO5, ITGA3, ITPK1, JPT1, KANSL3, KAT6A, KBTBD2, KCNH6, KCTD1, KCTD20,
KDF1, KDM4A, KDM5C, KDM6B, KIAA0232, KIF26A, KIF3B, KIF5B, KIFBP, KLHDC10, KLHL20, KMT2C, KMT2E, KPNA6, KRR1, KRTCAP2, LAMC1, LAMP2, LAMTOR1, LARP1, LAS1L, LATS1, LBR, LDHA, LENG8,
LGALSL, LGR4, LLGL1, LLGL2, LMNB2, LPL, LRIF1, LRP1B, LRRC4, LRRC42, LRRC59, LRRC8D, LTBP3, LZTS2, MACC1, MAFG, MAGI1, MALT1, MAML1, MANBAL, MAP1S, MAP2K3, MAP3K11, MAP3K13, MAP3K4,
MAP4K4, MAP7, MAPK1, MAPK7, MAPK8IP3, MARCHF5, MARK2, MARK4, MAST3, MATR3, MAZ, MBD5, MBTPS1, MCM2, MDM2, MECP2, MED13, MED14, MEPCE, MESD, METTL14, MFAP1, MKI67, MKNK2, MLEC,
MLLT6, MLST8, MMP15, MOV10, MPV17L2, MRM2, MRPL19, MRPL52, MRPS18B, MSANTD7, MSL2, MSL3, MTA2, MTCL2, MTF1, MTSS2, MXD3, MYC, MYH9, MYO1C, MYO9B, MYOF, MYSM1, NAA50, NAGA,
NAP1L1, NCAPG, NCKIPSD, NDEL1, NDUFS2, NDUFS3, NDUFS4, NECTIN2, NETO2, NF2, NFE2L1, NFE2L2, NFIC, NFIX, NFKBIA, NHERF2, NHLRC2, NIBAN2, NIPBL, NKTR, NKX2-8, NKX3-1, NLN, NMT1, NOL7,
NOP2, NOP56, NOP9, NPAS3, NPAT, NR1H2, NR4A1, NSD2, NSFL1C, NT5DC3, NTHL1, NUCB1, NUMA1, NUP153, NUP37, NUP42, NUP62, NUP98, OAZ1, ODC1, OGA, OGG1, ONECUT2, OSBP, OTUD5,
OTUD7B, P3H3, PA2G4, PABPC1, PABPC3, PABPC4, PAFAH1B1, PAFAH2, PAIP2, PAN3, PARD6B, PARP1, PBDC1, PBX3, PDZD8, PEA15, PEBP1, PER1, PHF19, PHF2, PHRF1, PI4KA, PIAS3, PICALM, PKIA,
PLA2G6, PLAGL2, PLCB3, PLCD3, PLCH1, PLEC, PMS1, PNN, PNP, POFUT1, POGLUT1, POLDIP3, POLR3F, POP1, POU2F1, PPIG, PPM1B, PPM1G, PPP1R10, PPP1R11, PPP1R12A, PPP1R12B, PPP1R14C, PPP1R15A, PPP1R15B,
PPP1R37, PPP2R1A, PPP2R2A, PPP2R5D, PPP4C, PPP6R1, PPTC7, PRDX1, PRPF8, PRPS1, PRPSAP1, PRR12, PRR14L, PRR16, PRRC2A, PSMA4, PSMA7, PSMB4, PSMD11, PSMD12, PSMD2, PSMD5, PSMD6, PSRC1, PTCD3,
PTGFRN, PTK2, PTMA, PTPMT1, PTPRS, PTPRU, PUF60, PXMP4, PYM1, QARS1, QKI, RAB21, RAB33B, RAB35, RAB5B, RAB5C, RABL6, RACGAP1, RACK1, RAI1, RANBP17, RAP1GAP2, RAP2A, RAPGEF2, RBBP6,
RBBP7, RBBP8, RBM14, RBM15B, RBM23, RBM25, RBM4B, RBSN, RCAN1, RCC1, RDX, REEP5, RESF1, REXO1, RFC1, RGP1, RHBDD1, RHOU, RIOK3, RLIM, RNF185, RNF20, RNF38, RNF4, RNF5,
RNGTT, RNPS1, ROMO1, RPL17-C18orf32, RPL24, RPL28, RPL32, RPL34, RPLP2, RPN1, RPN2, RPP40, RPS19, RPS25, RPS6KA4, RPTOR, RRM2, RTN3, RUSC2, SACK1H, SAMD4B, SAMD8, SART1, SCAF8, SCD,
SDC4, SEC61A1, SEMA4C, SERF1A, SESN1, SESN2, SET, SETD1A, SETD1B, SETD5, SF1, SF3B3, SGK3, SH3PXD2A, SHROOM2, SIAH2, SIL1, SIN3A, SKIL, SLBP, SLC10A4, SLC35B1, SLC39A1, SLC39A6, SLC39A7,
SLC3A2, SLC41A1, SLC6A17, SLC9A3, SMAD1, SMARCA4, SMC1A, SMCHD1, SMCR8, SMG1, SMIM7, SMURF1, SNAP47, SNTB2, SNU13, SON, SOX12, SPECC1, SPECC1L, SPEN, SPIN1, SPIN4, SPINDOC, SPRY4, SPRYD4,
SRF, SRGAP1, SRRM2, SRRT, SRSF1, SRSF10, SRSF11, SRSF6, SRSF7, SRSF9, SSRP1, STARD7, STAU1, STK10, STK25, STK35, STRN4, SUPT16H, SUPT5H, SUPT6H, SURF4, SURF6, SYF2, SYNCRIP, SYNJ2,
SZRD1, TAB2, TACO1, TAF1, TAF4, TAF6L, TAF7, TAGLN2, TAOK1, TBC1D14, TBC1D16, TBC1D23, TCF19, TCF20, TCOF1, TET3, TEX2, TGFB2, THRA, THRB, TMCO6, TMED8, TMEM127, TMEM181, TMEM184B,
TMEM222, TMEM248, TMEM59, TMOD2, TNFSF12-TNFSF13, TNPO1, TNRC18, TNRC6A, TOB1, TOB2, TOP1, TOX2, TOX4, TP53INP1, TPD52, TPT1, TRA2B, TRAF7, TRAFD1, TRAPPC8, TRIM36, TRIM41, TRIM44, TRIP12, TRMT1,
TSKU, TSLIG3A, TSNAX, TSR1, TSSC4, TUBD1, TUFM, TXNDC12, TXNDC5, U2AF2, UBA1, UBB, UBE2M, UBE2O, UBE2Z, UBE3C, UBE4A, UBQLN2, UBR1, UBR4, UBXN4, UCK2, UGCG, UHRF2, UQCRC2,
USE1, USP11, USP19, USP22, USP24, USP46, UTP23, UTP3, VAPA, VARS1, VASP, VCAN, VKORC1L1, VPS51, VPS53, VPS72, WAC, WARS1, WASF2, WDR11, WDR33, WDR46, WDR55, WDR82, WRNIP1,
WWC1, XPO4, XRCC5, XRCC6, YAP1, YARS1, YEATS2, YLPM1, YOD1, YTHDC1, YWHAG, YY1, ZBED6, ZBTB20, ZBTB40, ZBTB5, ZC3H13, ZC3H14, ZC4H2, ZCCHC14, ZDHHC8, ZFP36L2, ZFX, ZKSCAN1, ZKSCAN5,
ZMAT3, ZNF264, ZNF35, ZNF384, ZNF507, ZNF566, ZNF592, ZNF598, ZNF618, ZNF629, ZNF79, ZNFX1, ZSWIM8

Targets supported by PAR-CLIP, qCLASH (5):
CDC25B, EEF1G, PCF11, PDLIM1, SF3B1

Targets supported by qCLASH (9):
- ARHGAP23 (Rho GTPase activating protein 23)
- DACH1 (dachshund family transcription factor 1)
- GAPDH (glyceraldehyde-3-phosphate dehydrogenase)
- MIMS2 (mitochondrial inner membrane structural 2)
- MTREX (Mtr4 exosome RNA helicase)
- NOB1 (NIN1 (RPN12) binding protein 1 homolog)
- RPLP1 (ribosomal protein lateral stalk subunit P1)
- TCP1 (t-complex 1)
- TPI1 (triosephosphate isomerase 1)

microRNA: hsa-miR-345-5p
